axon initial segment (GO:0043194)
Rattus norvegicus, miEAA, GO Annotations indirect mature

microRNAs (2):
rno-miR-26a-5p rno-miR-30c-5p
